Organism: Rattus norvegicus
Source: miEAA, GO Annotations indirect mature

microRNAs (26):
rno-miR-181a-5p, rno-miR-30c-5p, rno-miR-18a-5p, rno-miR-19b-3p, rno-miR-199a-5p, rno-miR-27a-3p, rno-miR-132-3p, rno-miR-1-3p, rno-miR-30b-5p, rno-miR-206-3p, rno-miR-7b, rno-miR-27a-5p, rno-miR-7a-5p, rno-miR-34a-5p, rno-miR-200a-3p, rno-miR-107-3p, rno-miR-30a-5p, rno-miR-27b-3p, rno-miR-135a-5p, rno-miR-203a-3p, rno-miR-212-3p, rno-let-7a-5p, rno-miR-146b-5p, rno-miR-103-3p, rno-miR-146a-5p,
rno-miR-93-5p

microRNA set: transcription coregulator binding (GO:0001221)
